Organism: Caenorhabditis elegans
Source: Alliance of Genome Resources disease annotations
Evidence codes: IEA electronic annotation

Associated genes (23):
- ahcy-1 (Adenosylhomocysteinase): implicated via orthology, IEA based on Ahcy (Rno), SAH1 (Sce)
- sod-3 (Superoxide dismutase): marker via orthology, IEA based on Sod2 (Rno)
- gspd-1 (Glucose-6-phosphate 1-dehydrogenase): marker via orthology, IEA based on G6pd (Rno)
- nep-10 (NEPrilysin metallopeptidase family): implicated via orthology, IEA based on Ece1 (Rno)
- ace-2 (Carboxylic ester hydrolase): implicated via orthology, IEA based on Bche (Rno)
- metr-1 (putative methionine synthase): implicated via orthology, IEA based on MTR (Hsa)
- nep-11 (Neprilysin-11): implicated via orthology, IEA based on Ece1 (Rno)
- mthf-1 (putative methylenetetrahydrofolate reductase (NADPH)): implicated via orthology, IEA based on MTHFR (Hsa)
- glr-3 (Glutamate receptor ionotropic, kainate glr-3): implicated via orthology, IEA based on Gria1 (Rno)
- ace-1 (Acetylcholinesterase 1): implicated via orthology, IEA based on Bche (Rno)
- cbs-2 (Putative cystathionine beta-synthase cbs-2): implicated via orthology, IEA based on CBS (Hsa); IEA based on Cbs (Mmu) | marker via orthology, IEA based on Cbs (Rno)
- gpx-3 (Glutathione peroxidase 3): marker via orthology, IEA based on Gpx1 (Rno)
- glr-2 (Glutamate receptor 2): implicated via orthology, IEA based on Gria1 (Rno)
- eat-6 (Sodium/potassium-transporting ATPase subunit alpha): marker via orthology, IEA based on Atp1a1 (Rno), Atp1a2 (Rno)
- mbk-1 (Dual specificity tyrosine-phosphorylation-regulated kinase mbk-1): marker via orthology, IEA based on Dyrk1a (Rno)
- nmr-2 (Ionotropic glutamate receptor C-terminal domain-containing protein;PBPe domain-containing protein): implicated via orthology, IEA based on Grin2a (Rno), Grin2b (Rno)
- glr-1 (Glutamate receptor 1): implicated via orthology, IEA based on Gria1 (Rno)
- cbs-1 (Cystathionine beta-synthase cbs-1): implicated via orthology, IEA based on CBS (Hsa); IEA based on Cbs (Mmu) | marker via orthology, IEA based on Cbs (Rno)
- nep-23 (NEPrilysin metallopeptidase family): implicated via orthology, IEA based on Ece1 (Rno)
- gpx-5 (Glutathione peroxidase): marker via orthology, IEA based on Gpx1 (Rno)
- gpx-4 (Glutathione peroxidase): marker via orthology, IEA based on Gpx1 (Rno)
- sod-2 (Superoxide dismutase): marker via orthology, IEA based on Sod2 (Rno)
- nep-1 (Neprilysin-1): implicated via orthology, IEA based on Ece1 (Rno)

Further genes annotated to more specific terms (7):
- prdx-2 (Peroxiredoxin prdx-2)
- cth-1 (cystathionine gamma-lyase)
- hcf-1 (Host cell factor homolog hcf-1)
- cth-2 (Putative cystathionine gamma-lyase 2)
- cblc-1 (MMACHC-like protein)
- mmad-1 (Methylmalonic aciduria and homocystinuria type D homolog, mitochondrial)
- mtrr-1 (Methionine synthase reductase)

Disease: hyperhomocysteinemia
An amino acid metabolic disorder that involves an abnormally large level of homocysteine in the blood.
Identifier: DOID:9279
Synonyms: homocysteinemia; homocysteine, total plasma, elevated; hyperhomocysteinaemia; hyperhomocysteinemias
Parent terms: is a Vitamin B Deficiency; is a Malabsorption Syndromes; is a amino acid metabolic disorder
Child terms with annotated genes: cystathioninuria (2); homocystinuria (11)
